stearoyl-CoA 9-desaturase activity
Candida dubliniensis CD36, Gene Ontology annotations

Catalysis of the reaction: 2 Fe(II)-[cytochrome b5] + 2 H+ + O2 + octadecanoyl-CoA = (9Z)-octadecenoyl-CoA + 2 Fe(III)-[cytochrome b5] + 2 H2O.

Identifier: GO:0004768
Parent terms: is a acyl-CoA desaturase activity
Aspect: molecular function
Evidence codes: IEA electronic annotation

Genes annotated directly (1):
- OLE2 (Ole2p): enables, IEA
